cellular response to astaxanthin (GO:1905218)
Rattus norvegicus, miEAA, GO Annotations indirect mature

microRNAs (1):
rno-miR-98-5p
